Relations of Homo sapiens PPP2R1A in curated interaction databases, through Pathway Commons

PPP2R1A interacts with A1BG (BIND) [PMID 16141075]; AAR2 (BioGRID) [PMID 28515276]; ABCF3 (IntAct/BioGRID) [PMID 26496610]; ABI1 (IntAct/BioGRID) [PMID 26496610]; ACACA (BioGRID) [PMID 35831314]; ACADM (BioGRID) [PMID 26344197]; ACE2 (BioGRID) [PMID 36057605]; ACLY (IntAct/BioGRID) [PMID 28330616, 35831314]; ACTN1 (BioGRID) [PMID 35831314]; ADRM1 (BioGRID) [PMID 35831314]; AGR2 (BioGRID) [PMID 30575818]; AHCY (IntAct/BioGRID) [PMID 28877994, 35831314]; AHI1 (IntAct/BioGRID) [PMID 26638075]; AICDA (BioGRID) [PMID 23277564]; AIMP2 (IntAct/BioGRID) [PMID 21900206]; AKT1 (IntAct/BioGRID) [PMID 16044149, 22569334]; ALDH18A1 (BioGRID) [PMID 31536960]; ALDH1B1 (BioGRID) [PMID 31536960]; ALDH2 (BioGRID) [PMID 31536960]; AMBRA1 (IntAct/DIP/BioGRID) [PMID 25438055]; AMOTL2 (BioGRID) [PMID 32950569]; ANAPC10 (IntAct/BioGRID) [PMID 17540176]; ANKLE2 (IntAct/BioGRID) [PMID 19156129, 23443559, 26496610, 27173435, 28330616, 33961781]; ANKRD55 (BioGRID) [PMID 31620119]; ANXA2 (BioGRID) [PMID 18172692].
PPP2R1A interacts with ARAF (BioGRID) [PMID 29777862]; ARHGAP24 (BioGRID) [PMID 36168627]; ARHGAP25 (BioGRID) [PMID 32203420]; ARHGAP39 (BioGRID) [PMID 32203420]; ARHGEF2 (IntAct/BioGRID) [PMID 26496610, 33961781]; ARHGEF7 (IntAct/DIP) [PMID 25150978]; ARIH2 (IntAct/BioGRID/HPRD) [PMID 16169070]; ARL6IP5 (IntAct/BioGRID) [PMID 27173435]; ARNT (BioGRID) [PMID 27684187]; ARPP19 (BioGRID) [PMID 33961781]; ARRB2 (IntAct/BioGRID) [PMID 17620599]; ASAH1 (BioGRID) [PMID 35831314]; ASPM (IntAct) [PMID 28436967]; ASXL2 (BioGRID) [PMID 36180891]; ASXL3 (BioGRID) [PMID 36180891]; ATAD3B (BioGRID) [PMID 26344197]; ATG16L1 (BioGRID) [PMID 30196744]; ATM (BioGRID) [PMID 15510216]; ATP1A1 (BioGRID) [PMID 26344197]; ATP6V1C1 (IntAct/BioGRID) [PMID 26496610]; ATXN1 (IntAct/BioGRID) [PMID 25959826]; AURKB (IntAct/DIP/BioGRID) [PMID 26829474, 32707033]; AXIN1 (IntAct) [PMID 17510365]; BAD (IntAct/BioGRID) [PMID 31980649]; BAG1 (BioGRID) [PMID 34428256].
PPP2R1A interacts with BAG5 (BioGRID) [PMID 32850835]; BAIAP2 (HPRD) [PMID 14676191]; BAP1 (BioGRID) [PMID 35446349]; BBS12 (IntAct/BioGRID) [PMID 27173435]; BCAR3 (IntAct) [PMID 17353931]; BCL10 (BioGRID) [PMID 21157432]; BCL2L14 (IntAct/BioGRID) [PMID 30833792]; BHLHE40 (IntAct) [PMID 23555304]; BIRC3 (BioGRID) [PMID 30948266]; BMX (IntAct/BioGRID) [PMID 31980649]; BRD4 (BioGRID) [PMID 32416067]; BTF3 (BioGRID) [PMID 22863883]; C1QBP (IntAct/BioGRID) [PMID 18172692, 26496610]; C1orf131 (BioGRID) [PMID 26472760]; C1orf21 (BioGRID) [PMID 33961781]; C9orf78 (BioGRID) [PMID 35241646]; CAD (BioGRID) [PMID 35831314]; CALCOCO2 (BioGRID) [PMID 33545068]; CAMK2G (IntAct/BioGRID) [PMID 32707033]; CAMTA2 (BioGRID) [PMID 33961781]; CANX (BioGRID) [PMID 26344197, 31536960]; CAPZB (BioGRID) [PMID 35271311]; CARD11 (BioGRID) [PMID 21157432]; CARHSP1 (IntAct/BioGRID) [PMID 32296183]; CAV1 (BioGRID) [PMID 14645548].
PPP2R1A interacts with CBX1 (BioGRID) [PMID 35271311]; CCAR2 (IntAct/BioGRID) [PMID 28330616, 35831314]; CCDC43 (BioGRID) [PMID 23443559]; CCDC6 (IntAct/BioGRID) [PMID 23443559, 26496610, 28330616, 33961781, 35831314]; CCDC8 (BioGRID) [PMID 24711643]; CCDC9 (BioGRID) [PMID 33961781]; CCND1 (BioGRID) [PMID 21654808]; CCNF (BioGRID) [PMID 36114006]; CCNG1 (IntAct/BioGRID) [PMID 17245430, 28330616]; CDC20 (BioGRID) [PMID 26811472]; CDC25C (BioGRID) [PMID 28675297]; CDC37 (IntAct/BioGRID) [PMID 28330616]; CDC42 (BioGRID/HPRD) [PMID 14676191, 31478661]; CDC5L (IntAct/BioGRID) [PMID 20467437]; CDCA2 (BioGRID) [PMID 33961781]; CDCA4 (IntAct/BioGRID) [PMID 26496610, 28330616, 28514442, 33961781]; CDK1 (IntAct/BioGRID/HPRD) [PMID 17540176]; CDK4 (IntAct/BioGRID) [PMID 17540176]; CDK9 (BioGRID) [PMID 27684187]; CEP19 (BioGRID) [PMID 33961781]; CEP350 (IntAct/BioGRID) [PMID 19156129, 28330616, 33961781]; CEP43 (IntAct/BioGRID) [PMID 19156129, 26496610, 28330616, 33961781]; CEP63 (IntAct) [PMID 35709258]; CFAP410 (IntAct/BioGRID) [PMID 27173435]; CFTR (IntAct/BioGRID) [PMID 15936019, 17110338, 26618866, 29924966, 31324722, 36012204].
PPP2R1A interacts with CHEK2 (IntAct/BioGRID) [PMID 15380617, 23178491]; CHMP4C (BioGRID) [PMID 31586073]; CIC (BioGRID) [PMID 29844126]; CIP2A (IntAct/BioGRID) [PMID 17632056, 19293187]; CIT (BioGRID) [PMID 31586073]; CKB (IntAct/BioGRID) [PMID 28330616]; CLCN6 (BioGRID) [PMID 23443559]; CLTC (BioGRID) [PMID 26344197]; CLTCL1 (BioGRID) [PMID 26344197]; COLGALT1 (BioGRID) [PMID 35831314]; CORO1A (HPRD) [PMID 17632056]; CRY1 (BioGRID) [PMID 25756610]; CSAG2 (IntAct) [PMID 32761762]; CSAG3 (IntAct) [PMID 32761762]; CSDC2 (IntAct/BioGRID) [PMID 25416956, 31515488, 32296183]; CSDE1 (BioGRID) [PMID 35831314]; CSNK1D (IntAct/BioGRID) [PMID 32707033]; CSNK2B (IntAct/BioGRID) [PMID 23555304]; CTNNA2 (BioGRID) [PMID 23443559]; CTNNB1 (BioGRID) [PMID 27684187]; CTNNBIP1 (IntAct/BioGRID) [PMID 17353931]; CTTN (IntAct) [PMID 28877994]; CTTNBP2 (IntAct/BioGRID) [PMID 18782753, 28330616, 33961781]; CTTNBP2NL (IntAct/BioGRID) [PMID 18782753, 23443559, 26496610, 28330616, 33961781]; CUL3 (IntAct/BioGRID) [PMID 21145461, 35563538].
PPP2R1A interacts with CUL4A (IntAct/BioGRID) [PMID 21145461]; CUL7 (BioGRID) [PMID 24711643]; CYC1 (BioGRID) [PMID 26344197]; CYFIP1 (HPRD) [PMID 14676191]; CYFIP2 (HPRD) [PMID 14676191]; DAPK1 (IntAct/BioGRID) [PMID 20220139, 32707033]; DCAF1 (BioGRID) [PMID 25720411, 26281983]; DCLK1 (IntAct/BioGRID) [PMID 32707033]; DDB1 (BioGRID) [PMID 35831314]; DDRGK1 (BioGRID) [PMID 32807901]; DELEC1 (BioGRID) [PMID 23555304]; DERL1 (BioGRID) [PMID 28137758]; DGKH (BioGRID) [PMID 23443559]; DHX15 (BioGRID) [PMID 35831314]; DLD (IntAct/BioGRID) [PMID 29128334]; DLST (IntAct/BioGRID) [PMID 29128334]; DNAAF5 (BioGRID) [PMID 22863883]; DNAJC5 (BioGRID) [PMID 31536960]; DNAJC6 (BioGRID) [PMID 28675297]; DOCK5 (IntAct) [PMID 19156129]; DOCK7 (HPRD) [PMID 14676191]; DUSP10 (BioGRID) [PMID 28675297]; DUSP13A (BioGRID) [PMID 28675297]; DUSP13B (BioGRID) [PMID 28675297]; DUSP19 (IntAct/BioGRID) [PMID 27880917].
PPP2R1A interacts with DUSP9 (BioGRID) [PMID 28675297]; DUX4 (IntAct/BioGRID) [PMID 26816005]; DVL2 (BioGRID) [PMID 36398662]; DYNC1H1 (BioGRID) [PMID 35831314]; DYNLL1 (IntAct/BioGRID) [PMID 20360068, 26496610, 35271311]; DYNLL2 (BioGRID) [PMID 35271311]; E2F4 (BioGRID) [PMID 35253629]; ECSIT (IntAct/BioGRID) [PMID 28330616, 33961781]; EEF1A1 (BioGRID) [PMID 18172692]; EEF2 (IntAct/BioGRID/HPRD) [PMID 17540176]; EFTUD2 (BioGRID) [PMID 28515276]; EGFR (BioGRID) [PMID 23956138]; EGLN3 (BioGRID) [PMID 26972000]; EHD1 (BioGRID) [PMID 26344197]; EHD2 (BioGRID) [PMID 26344197]; EIF1B (IntAct) [PMID 17353931]; EIF4A1 (IntAct/BioGRID) [PMID 15761952, 19293187, 35831314]; EIF4G1 (BioGRID) [PMID 35831314]; EIF6 (IntAct) [PMID 17353931]; ELAVL1 (BioGRID) [PMID 19322201]; ENSA (IntAct/BioGRID) [PMID 28330616]; EP300 (BioGRID) [PMID 30110629]; EP400 (BioGRID) [PMID 29028833]; ERBB2 (IntAct) [PMID 24189400]; ESPL1 (BioGRID) [PMID 17604273, 24781523].
PPP2R1A interacts with ESR1 (BioGRID) [PMID 20348541, 26389696, 33731348]; ESR2 (BioGRID) [PMID 29509190]; ESRRB (BioGRID) [PMID 24189400]; EZH2 (BioGRID) [PMID 27634302]; FAM13A (IntAct/BioGRID) [PMID 26496610, 32203420]; FAM13B (IntAct/BioGRID) [PMID 32203420]; FAM43A (BioGRID) [PMID 33961781]; FAN1 (IntAct/BioGRID) [PMID 26496610]; FASN (BioGRID) [PMID 35831314]; FBXL16 (IntAct/BioGRID) [PMID 26496610]; FBXO42 (BioGRID) [PMID 36129980]; FBXO43 (IntAct/BioGRID) [PMID 32296183]; FBXO7 (BioGRID) [PMID 27503909]; FBXW4 (BioGRID) [PMID 23658844]; FBXW7 (BioGRID) [PMID 33658012]; FECH (IntAct/BioGRID) [PMID 23443559, 26496610, 28330616, 33961781]; FGFR1OP2 (IntAct/BioGRID) [PMID 19156129, 26496610, 28330616, 33961781]; FKBP10 (BioGRID) [PMID 31536960]; FKBP5 (BioGRID) [PMID 35271311]; FN1 (IntAct/BioGRID) [PMID 19738201]; FNDC3A (BioGRID) [PMID 32963011]; FOS (IntAct/BioGRID) [PMID 35140242]; FOXC1 (IntAct/BioGRID) [PMID 26496610, 33961781]; FOXC2 (IntAct/BioGRID) [PMID 26496610]; FOXD4 (IntAct/BioGRID) [PMID 28514442, 33961781].
PPP2R1A interacts with FOXD4L6 (BioGRID) [PMID 33961781]; FOXO3 (IntAct/BioGRID) [PMID 20110348, 26280018]; FOXS1 (BioGRID) [PMID 33961781]; FTSJ1 (IntAct) [PMID 17353931]; FZR1 (BioGRID) [PMID 33306668]; G3BP1 (BioGRID) [PMID 26777405]; GABARAP (IntAct) [PMID 20562859]; GABARAPL1 (IntAct) [PMID 20562859]; GABARAPL2 (IntAct) [PMID 20562859]; GANAB (BioGRID) [PMID 35831314]; GFPT1 (BioGRID) [PMID 26344197]; GFPT2 (BioGRID) [PMID 26344197]; GLI2 (IntAct/BioGRID) [PMID 35140242]; GNA12 (BIND/IntAct/HPRD) [PMID 15525651]; GOLGA4 (BioGRID) [PMID 35831314]; GOLGA6A (IntAct/BioGRID) [PMID 32296183]; GOLGA8F (IntAct/BioGRID) [PMID 32296183]; GOLGA8G (IntAct) [PMID 32296183]; GRB10 (IntAct/BioGRID) [PMID 31980649]; GRIN1 (HPRD) [PMID 10862698]; GRIN2A (BioGRID) [PMID 33961781]; GRIN2D (HPRD) [PMID 10862698]; GRPEL1 (BioGRID) [PMID 31536960]; GSPT1 (BioGRID) [PMID 35831314]; GSTK1 (BioGRID) [PMID 33961781].
PPP2R1A interacts with H4C1 (BioGRID) [PMID 27248496, 30804502]; H4C11 (BioGRID) [PMID 27248496, 30804502]; H4C12 (BioGRID) [PMID 27248496, 30804502]; H4C13 (BioGRID) [PMID 27248496, 30804502]; H4C14 (BioGRID) [PMID 27248496, 30804502]; H4C15 (BioGRID) [PMID 27248496, 30804502]; H4C16 (BioGRID) [PMID 27248496, 30804502]; H4C2 (BioGRID) [PMID 27248496, 30804502]; H4C3 (BioGRID) [PMID 27248496, 30804502]; H4C4 (BioGRID) [PMID 27248496, 30804502]; H4C5 (BioGRID) [PMID 27248496, 30804502]; H4C6 (BioGRID) [PMID 27248496, 30804502]; H4C8 (BioGRID) [PMID 27248496, 30804502]; H4C9 (BioGRID) [PMID 27248496, 30804502]; HAPSTR1 (BioGRID) [PMID 35776542]; HDAC1 (BioGRID) [PMID 17540176, 35831314]; HDAC4 (BioGRID) [PMID 22466704, 27684187, 31040226]; HDAC5 (BioGRID) [PMID 21081666]; HIF1A (BioGRID) [PMID 27320910]; HNRNPA1 (BioGRID) [PMID 25324306]; HNRNPF (BioGRID) [PMID 35831314]; HR (IntAct/BioGRID) [PMID 24981860]; HSD17B10 (IntAct/BioGRID) [PMID 29128334]; HSD17B12 (BioGRID) [PMID 26344197]; HSF2 (HPRD) [PMID 10224043].
PPP2R1A interacts with HSP90AA1 (IntAct/BioGRID) [PMID 18172692, 19875381]; HSPA1A (BioGRID) [PMID 23443559, 32687490, 35831314]; HSPA1B (BioGRID) [PMID 23443559, 32687490, 35831314]; HSPA5 (BioGRID) [PMID 35831314]; HSPA7 (BioGRID) [PMID 23443559, 32687490, 35831314]; HSPA8 (BioGRID) [PMID 18172692, 32687490]; HSPA9 (BioGRID) [PMID 35831314]; HSPD1 (IntAct/HPRD) [PMID 17540176]; HSPH1 (BioGRID) [PMID 35831314]; HTRA4 (IntAct/BioGRID) [PMID 31470122]; HUNK (IntAct/DIP) [PMID 20133759]; IDH3A (BioGRID) [PMID 26344197]; IER2 (IntAct/BioGRID) [PMID 26186194, 28514442, 33961781]; IER5 (IntAct/BioGRID) [PMID 28330616, 33961781]; IER5L (BioGRID) [PMID 33961781]; IFI16 (BioGRID) [PMID 31665637]; IGFBP5 (BioGRID) [PMID 33961781]; IKBKE (IntAct/BioGRID) [PMID 17353931]; IMPDH2 (BioGRID) [PMID 35831314]; INS (BioGRID) [PMID 32457219]; INTS1 (IntAct/BioGRID) [PMID 20133760, 26496610, 28330616, 33961781]; INTS11 (IntAct/BioGRID) [PMID 26496610, 28330616]; INTS12 (IntAct/BioGRID) [PMID 26496610, 28330616]; INTS13 (IntAct/BioGRID) [PMID 28330616]; INTS14 (IntAct/BioGRID) [PMID 26496610].
PPP2R1A interacts with INTS2 (IntAct/BioGRID) [PMID 26496610, 28330616]; INTS3 (IntAct/BioGRID) [PMID 20133760, 26496610, 28330616]; INTS4 (IntAct/BioGRID) [PMID 26496610, 28330616, 33961781]; INTS5 (IntAct/BioGRID) [PMID 20133760, 28330616, 33961781]; INTS6 (IntAct/BioGRID) [PMID 20133760, 26496610, 28330616, 34004147]; INTS7 (IntAct/BioGRID) [PMID 28330616]; INTS8 (IntAct/BioGRID) [PMID 28330616, 33961781]; INTS9 (IntAct/BioGRID) [PMID 26496610, 28330616]; IPO5 (BioGRID) [PMID 35831314]; IPO9 (HPRD) [PMID 12670497]; IQGAP1 (BioGRID) [PMID 33961781]; IQGAP2 (BioGRID) [PMID 33961781]; IRS4 (BioGRID) [PMID 23443559]; ITFG1 (BioGRID) [PMID 25437307]; ITGA4 (BioGRID) [PMID 22623428]; JUN (IntAct) [PMID 25609649]; KAT6A (BioGRID) [PMID 36180891]; KATNIP (IntAct) [PMID 26714646]; KCTD20 (HPRD) [PMID 14676191]; KIF14 (BioGRID) [PMID 31586073]; KIF5B (BioGRID) [PMID 35831314]; KLC1 (BioGRID) [PMID 35831314]; KLF8 (IntAct/BioGRID) [PMID 35140242]; KLHL15 (BioGRID) [PMID 23135275]; KRT18 (BioGRID) [PMID 35831314].
PPP2R1A interacts with LARP1 (BioGRID) [PMID 35831314]; LARP7 (BioGRID) [PMID 29845934]; LATS2 (IntAct/BioGRID) [PMID 24255178, 32707033]; LGALS9 (BioGRID) [PMID 31995728]; LIMD1 (IntAct/BioGRID) [PMID 26496610, 28330616, 33961781]; LIN28A (IntAct) [PMID 34816099]; LINC01554 (BioGRID) [PMID 30809309]; LMBR1L (BioGRID) [PMID 31073040]; LNX1 (BioGRID) [PMID 29121065]; LOXL2 (BioGRID) [PMID 31409639]; LPP (IntAct/BioGRID) [PMID 19156129, 26496610, 28330616, 33961781]; LRFN4 (IntAct) [PMID 22677168]; LRPPRC (BioGRID) [PMID 35831314]; LRRK2 (IntAct/BioGRID) [PMID 21983832]; LSM14B (BioGRID) [PMID 35831314]; MACROD1 (BioGRID) [PMID 25735744]; MAFB (BioGRID) [PMID 31822558]; MAP1B (BioGRID) [PMID 35777956]; MAP1LC3B (IntAct) [PMID 20562859]; MAP2K3 (IntAct/BioGRID) [PMID 31980649]; MAP3K3 (IntAct) [PMID 14743216]; MAP3K7 (BioGRID) [PMID 17079228]; MAP4 (BioGRID) [PMID 35831314]; MAP4K4 (BioGRID) [PMID 35271311]; MAPK6 (IntAct/BioGRID) [PMID 21900206].
PPP2R1A interacts with MAPT (IntAct) [PMID 26269332, 32812023, 35063084]; MARCHF1 (BioGRID) [PMID 17540176]; MARK2 (IntAct/BioGRID) [PMID 26496610]; MARK3 (BioGRID) [PMID 29089450]; MARK4 (IntAct/BioGRID) [PMID 14676191]; MAST1 (IntAct/BioGRID) [PMID 32707033]; MAX (BIND/BioGRID) [PMID 12808131, 29028833]; MBIP (BioGRID) [PMID 33961781]; MCC (IntAct/BioGRID) [PMID 17353931]; MCM2 (BioGRID) [PMID 25963833]; MCM3 (IntAct/BioGRID/HPRD) [PMID 17540176]; MEPCE (BioGRID) [PMID 29845934]; MEX3C (BioGRID) [PMID 36112698]; MGST3 (BioGRID) [PMID 31536960]; MID1 (BioGRID) [PMID 19818709, 29062069]; MINDY4 (BioGRID) [PMID 29795372]; MKI67 (IntAct/BioGRID) [PMID 26949251]; MLH1 (BioGRID) [PMID 17148452]; MOB3C (BioGRID) [PMID 37536630]; MOB4 (IntAct/BioGRID) [PMID 18782753, 19156129, 23443559, 26496610, 28330616, 33633399 and 3 more]; MSN (BioGRID) [PMID 35831314]; MT-CO2 (BioGRID) [PMID 31536960]; MTCL1 (IntAct/BioGRID/HPRD) [PMID 14676191, 26496610, 33961781]; MTCL2 (IntAct/BioGRID) [PMID 26496610, 33961781]; MTCL3 (BioGRID) [PMID 33961781].
PPP2R1A interacts with MTMR14 (BioGRID) [PMID 28675297]; MTREX (IntAct/BioGRID) [PMID 19156129, 28330616]; MYBBP1A (HPRD) [PMID 14676191]; MYC (BioGRID) [PMID 29467282, 35013218]; MYH10 (BioGRID) [PMID 35831314]; MYH9 (BioGRID) [PMID 35831314]; NABP1 (IntAct/BioGRID) [PMID 26496610]; NABP2 (IntAct/BioGRID) [PMID 28330616]; NACA (BioGRID) [PMID 22863883]; NAPA (IntAct/BioGRID) [PMID 28877994, 35831314]; NAPG (IntAct) [PMID 28877994]; NCAPD2 (BioGRID) [PMID 35831314]; NCAPD3 (IntAct/BioGRID) [PMID 28514442]; NCAPG (BioGRID) [PMID 35831314]; NCAPH2 (IntAct/BioGRID) [PMID 26496610]; NDUFAF1 (IntAct/BioGRID) [PMID 28330616, 33961781]; NFATC2 (IntAct/BioGRID) [PMID 21983832]; NFS1 (BioGRID) [PMID 26344197]; NHLRC2 (BioGRID) [PMID 31594818]; NHSL1 (BioGRID) [PMID 33961781]; NKD1 (IntAct/DIP) [PMID 2849764, 15687260, 16567647]; NME2 (IntAct) [PMID 17353931]; NOD2 (IntAct/BioGRID) [PMID 30833792]; NOS2 (BioGRID) [PMID 23438482]; NOSIP (BioGRID) [PMID 25546391].
PPP2R1A interacts with NOTCH1 (IntAct/BioGRID) [PMID 23022380]; NPM1 (BioGRID) [PMID 18172692]; NRBP1 (BioGRID) [PMID 35831314]; NTRK1 (BioGRID) [PMID 25921289]; NUAK1 (BioGRID) [PMID 36736316]; NUDCD1 (IntAct) [PMID 29021621]; NUP62 (IntAct/DIP) [PMID 25435324]; OBSL1 (BioGRID) [PMID 24711643]; OGT (BioGRID) [PMID 32994395]; OTUD6A (BioGRID) [PMID 35768646]; PABIR1 (IntAct/BioGRID) [PMID 26186194, 26496610, 28330616, 28514442, 33961781]; PABIR2 (BioGRID) [PMID 33961781]; PACSIN1 (BioGRID) [PMID 23443559]; PAGE4 (BioGRID) [PMID 32698014]; PARK7 (IntAct/BioGRID/HPRD) [PMID 17540176]; PARP1 (BioGRID) [PMID 35013556]; PC (BioGRID) [PMID 26344197]; PCDH7 (BioGRID) [PMID 36762613]; PDCD10 (IntAct/BioGRID) [PMID 18782753, 28330616]; PDCD4 (BioGRID) [PMID 35831314]; PECAM1 (BioGRID) [PMID 12775720]; PEX1 (BioGRID) [PMID 23443559]; PHB2 (IntAct) [PMID 17353931]; PHGDH (IntAct) [PMID 28877994]; PHLPP1 (IntAct/BioGRID) [PMID 27880917].
PPP2R1A interacts with PINK1 (BioGRID) [PMID 31300519]; PLAAT3 (IntAct/BioGRID/HPRD) [PMID 17374643]; PLEKHA4 (BioGRID) [PMID 31091453]; PLEKHA5 (IntAct/BioGRID) [PMID 26496610]; PLEKHA7 (IntAct) [PMID 28877994]; PLS3 (BioGRID) [PMID 35831314]; PMS1 (BioGRID) [PMID 17148452]; PNMA1 (HPRD) [PMID 14676191]; PNMA2 (HPRD) [PMID 14676191]; POLDIP2 (BioGRID) [PMID 23443559]; POLR2B (BioGRID) [PMID 35271311]; POLR2E (BioGRID) [PMID 35271311]; POLR2K (BioGRID) [PMID 35271311]; PPFIA1 (IntAct/BioGRID) [PMID 18782753, 19156129, 23443559, 26496610, 28330616, 33961781]; PPFIA2 (IntAct/BioGRID) [PMID 18782753, 28330616]; PPFIA3 (IntAct/BioGRID) [PMID 23443559, 28330616, 33961781]; PPFIBP1 (IntAct/BioGRID) [PMID 26496610]; PPME1 (IntAct/BioGRID) [PMID 15761952, 17274953, 18394995, 18782753, 19156129, 19293187 and 5 more]; PPP1R12B (BioGRID) [PMID 23443559]; PPP2CA (BIND/IntAct/DIP/BioGRID/HPRD) [PMID 1328865, 8617797, 10191253, 12370081, 15761952, 16567647 and 32 more]; PPP2CB (IntAct/BioGRID/HPRD) [PMID 12370081, 14676191, 15936019, 18782753, 19156129, 23443559 and 11 more]; PPP2R1B (IntAct/BioGRID) [PMID 1706474, 17540176, 18782753, 23443559, 26344197, 26496610 and 2 more]; PPP2R2A (IntAct/DIP/BioGRID/HPRD) [PMID 12370081, 15761952, 17245430, 17529992, 17540176, 17632056 and 14 more]; PPP2R2B (IntAct/BioGRID) [PMID 17274953, 19156129, 21075311, 23135275, 26344197, 26496610 and 2 more]; PPP2R2C (IntAct/BioGRID) [PMID 18782753, 19156129, 24841198, 26186194, 28330616, 28514442 and 1 more].
PPP2R1A interacts with PPP2R2D (IntAct/BioGRID) [PMID 18782753, 19156129, 20220139, 26344197, 26496610, 27173435 and 3 more]; PPP2R3A (IntAct/DIP/BioGRID) [PMID 16567647, 17055435, 17529992, 19293187, 26496610, 28330616 and 2 more]; PPP2R3B (IntAct/BioGRID/HPRD) [PMID 10629059, 12370081, 18782753, 26496610, 28330616, 33961781]; PPP2R3C (IntAct/BioGRID) [PMID 26496610, 33961781]; PPP2R5A (IntAct/BioGRID/HPRD) [PMID 11856313, 12370081, 17245430, 18782753, 20220139, 26344197 and 4 more]; PPP2R5B (IntAct/BioGRID) [PMID 18782753, 32296183, 33961781]; PPP2R5C (IntAct/DIP/BioGRID) [PMID 8617797, 15380617, 17245430, 17529992, 18782753, 19156129 and 9 more]; PPP2R5D (IntAct/BioGRID) [PMID 18782753, 19156129, 19293187, 22939629, 23443559, 23555304 and 6 more]; PPP2R5E (IntAct/BioGRID) [PMID 18782753, 19156129, 23443559, 23555304, 26344197, 26496610 and 3 more]; PPP4C (IntAct/BioGRID/HPRD) [PMID 17353931, 18715871, 19156129, 26496610, 27880917, 28330616 and 1 more]; PPP4R1 (IntAct/BioGRID) [PMID 26496610, 33961781]; PPP5C (IntAct/HPRD) [PMID 11504734]; PPT1 (BioGRID) [PMID 26217791]; PRC1 (BioGRID) [PMID 31586073]; PRDX1 (IntAct/BioGRID/HPRD) [PMID 17540176]; PRDX2 (IntAct/BioGRID/HPRD) [PMID 17540176]; PRKAR2A (BioGRID) [PMID 35831314]; PRKCI (BioGRID/HPRD) [PMID 14676191, 35831314]; PRKN (BioGRID) [PMID 32929329, 35256949, 35509820, 35987950]; PRMT1 (BioGRID) [PMID 34728620]; PRMT5 (BioGRID) [PMID 35831314]; PRNP (IntAct/BioGRID) [PMID 29791485, 36543142]; PRR14 (IntAct/BioGRID) [PMID 19156129, 26496610, 28330616, 28514442, 33961781]; PRR14L (IntAct/BioGRID) [PMID 19156129, 26496610, 28330616, 33961781]; PSIP1 (BioGRID) [PMID 23443559].
PPP2R1A interacts with PSMA1 (BioGRID) [PMID 35831314]; PSMC1 (BioGRID) [PMID 35831314]; PSMC2 (BioGRID) [PMID 35831314]; PSMC3 (BioGRID) [PMID 35831314]; PSMC4 (BioGRID) [PMID 35831314]; PSMC5 (BioGRID) [PMID 35831314]; PSMC6 (BioGRID) [PMID 35831314]; PSMD1 (BioGRID) [PMID 35831314]; PSMD11 (BioGRID) [PMID 35831314]; PSMD12 (BioGRID) [PMID 35831314]; PSMD2 (BioGRID) [PMID 35831314]; PSMD3 (BioGRID) [PMID 35831314]; PSMD6 (BioGRID) [PMID 35831314]; PSMD7 (BioGRID) [PMID 35831314]; PSME1 (BioGRID) [PMID 35831314]; PTPA (IntAct/BioGRID) [PMID 19818709, 32296183, 35831314]; PTPDC1 (IntAct/BioGRID) [PMID 27880917, 28675297]; PTPN14 (BioGRID) [PMID 22948661]; PTPN23 (BioGRID) [PMID 28675297]; PTPN7 (BioGRID) [PMID 28675297]; RAB11A (IntAct/BioGRID/HPRD) [PMID 17540176]; RAB11FIP5 (BioGRID) [PMID 33961781]; RAB18 (IntAct/BioGRID/HPRD) [PMID 17540176]; RAB1A (BioGRID) [PMID 35831314]; RAB7A (IntAct/BioGRID/HPRD) [PMID 17540176].
PPP2R1A interacts with RAC3 (BioGRID) [PMID 31871319]; RACK1 (BioGRID) [PMID 18172692]; RAF1 (IntAct/BioGRID) [PMID 16041367, 37045861]; RAMP3 (HPRD) [PMID 14676191]; RAP1A (IntAct/BioGRID/HPRD) [PMID 17540176]; RARA (BioGRID) [PMID 18172692]; RAVER1 (BioGRID) [PMID 23443559]; RBM39 (BioGRID) [PMID 28302793]; RBM7 (IntAct/BioGRID) [PMID 19156129, 28330616, 33961781]; RBMX (BioGRID) [PMID 23443559]; RC3H2 (BioGRID) [PMID 30209976]; RCHY1 (BioGRID) [PMID 34091597]; RDX (BioGRID) [PMID 35831314]; RECQL4 (BioGRID) [PMID 29229926, 34921745]; RELA (IntAct) [PMID 11591705]; RHOB (BioGRID) [PMID 31871319]; RHOBTB2 (BioGRID) [PMID 31871319]; RHOD (BioGRID) [PMID 31871319]; RHOF (BioGRID) [PMID 31871319]; RHOQ (BioGRID) [PMID 31871319]; RIF1 (BioGRID) [PMID 26344197]; RIGI (BioGRID) [PMID 32513696]; RIN3 (IntAct/BioGRID) [PMID 32552912]; RIOK1 (BioGRID) [PMID 21081503]; RIPK4 (IntAct/BioGRID) [PMID 26972000].
PPP2R1A interacts with RNF113A (BioGRID) [PMID 35819319]; RNF41 (BioGRID/HPRD) [PMID 14676191, 33961781]; RNH1 (BioGRID) [PMID 35831314]; RORC (IntAct/BioGRID) [PMID 23555304]; RPAP3 (BioGRID) [PMID 35831314]; RPN1 (IntAct/BioGRID) [PMID 26344197, 28877994]; RPN2 (BioGRID) [PMID 26344197]; RPRD1B (IntAct) [PMID 28877994]; RPS10 (BioGRID) [PMID 35831314]; RPS19 (BioGRID) [PMID 23443559]; RPS3 (BioGRID) [PMID 18172692, 23443559]; RPS6KB2 (BioGRID) [PMID 25324306]; RPS8 (BioGRID) [PMID 18172692]; RPSA (IntAct/BioGRID) [PMID 18172692, 28877994]; RRBP1 (IntAct) [PMID 28877994]; RSPRY1 (IntAct) [PMID 28877994]; RUFY1 (BioGRID) [PMID 36282215]; S100A2 (BioGRID) [PMID 35831314]; S100A9 (IntAct/BioGRID) [PMID 19156129]; SAFB (IntAct) [PMID 28877994]; SAMHD1 (IntAct/BioGRID) [PMID 26496610]; SART1 (BioGRID) [PMID 35831314]; SCD (BioGRID) [PMID 26344197]; SCD5 (BioGRID) [PMID 26344197]; SDC4 (IntAct) [PMID 28877994].
PPP2R1A interacts with SDHA (IntAct/BioGRID) [PMID 29128334]; SEC13 (IntAct) [PMID 28877994]; SEC23A (IntAct) [PMID 28877994]; SEC23B (IntAct) [PMID 28877994]; SEC24C (IntAct) [PMID 28877994]; SEH1L (IntAct) [PMID 28877994]; SEMA7A (IntAct) [PMID 28877994]; SEPHS1 (IntAct) [PMID 28877994]; SEPTIN2 (IntAct) [PMID 28877994]; SEPTIN7 (IntAct) [PMID 28877994]; SERPINH1 (IntAct) [PMID 28877994]; SERTAD1 (BioGRID) [PMID 23443559]; SERTAD2 (BioGRID) [PMID 33961781]; SERTAD4 (IntAct/BioGRID) [PMID 19156129, 26186194, 28514442, 33961781]; SET (IntAct/BioGRID) [PMID 26496610, 28877994]; SETD1A (IntAct) [PMID 28877994]; SF1 (IntAct) [PMID 28877994]; SFPQ (IntAct) [PMID 28877994]; SGF29 (IntAct) [PMID 28877994]; SGO1 (IntAct/BioGRID/HPRD) [PMID 16541024, 19156129, 28330616, 33961781]; SGO2 (IntAct/BioGRID/HPRD) [PMID 16541025, 26496610, 33961781]; SGTA (IntAct) [PMID 28877994]; SH3GL1 (IntAct) [PMID 28877994]; SH3KBP1 (IntAct) [PMID 28877994]; SHKBP1 (IntAct) [PMID 28877994].
PPP2R1A interacts with SIK1 (BioGRID) [PMID 36736316]; SIK2 (BioGRID) [PMID 24841198]; SIKE1 (IntAct/BioGRID) [PMID 18782753, 19156129, 23443559, 26496610, 28330616, 33961781]; SIPA1L3 (IntAct) [PMID 28877994]; SIRT7 (BioGRID) [PMID 22586326]; SLBP (IntAct) [PMID 28877994]; SLC25A21-AS1 (BioGRID) [PMID 36717926]; SLC25A3 (BioGRID) [PMID 26344197]; SLC4A1AP (BioGRID) [PMID 35831314]; SLC6A2 (HPRD) [PMID 15963952]; SLFN11 (BioGRID) [PMID 33863777]; SLMAP (IntAct/BioGRID) [PMID 18782753, 19156129, 28330616, 33961781]; SMAD2 (IntAct/BioGRID/HPRD) [PMID 15231748]; SMAD3 (IntAct/BioGRID/HPRD) [PMID 15231748]; SMARCA4 (HPRD) [PMID 14676191]; SMC2 (BioGRID) [PMID 35831314]; SMC4 (BioGRID) [PMID 35831314]; SMN1 (IntAct) [PMID 28877994]; SMN2 (IntAct) [PMID 28877994]; SMTN (IntAct) [PMID 28877994]; SMURF1 (BioGRID) [PMID 23184937]; SNAI1 (BioGRID) [PMID 29331416]; SNCA (BioGRID) [PMID 36634849]; SNRNP70 (IntAct) [PMID 28877994]; SNRPD2 (BioGRID) [PMID 35831314].
PPP2R1A interacts with SNW1 (IntAct/BioGRID) [PMID 20467437, 28877994]; SNX9 (IntAct) [PMID 28877994]; SOD1 (IntAct/BioGRID) [PMID 29128334]; SORBS1 (IntAct) [PMID 28877994]; SORBS2 (IntAct) [PMID 28877994]; SPAG9 (BioGRID) [PMID 35831314]; SPINT1 (IntAct) [PMID 28877994]; SPRTN (BioGRID) [PMID 33567341]; SPRY2 (BioGRID) [PMID 17255109]; SPTAN1 (IntAct) [PMID 28877994]; SPTBN1 (IntAct) [PMID 28877994]; SQSTM1 (IntAct/BioGRID) [PMID 28877994, 30581152, 33545068]; SRC (IntAct) [PMID 28877994]; SRGAP1 (DIP) [PMID 25150978]; SRGAP2 (BioGRID) [PMID 23443559]; SRRM2 (IntAct) [PMID 28877994]; SRRT (IntAct) [PMID 28877994]; SSR1 (IntAct) [PMID 28877994]; STAU1 (BioGRID) [PMID 30948266, 36232890]; STIP1 (BioGRID) [PMID 33239621]; STK24 (IntAct/BioGRID) [PMID 17353931, 18782753, 23455922, 32707033]; STK25 (IntAct/BioGRID) [PMID 18782753, 23455922, 32707033, 35271311]; STK26 (IntAct/BioGRID) [PMID 18782753, 23455922, 28330616, 32707033, 35271311]; STOML2 (IntAct) [PMID 28877994]; STON2 (IntAct) [PMID 28877994].
PPP2R1A interacts with STRIP1 (IntAct/BioGRID) [PMID 18782753, 19156129, 26496610, 28330616, 33633399, 33961781]; STRIP2 (IntAct/BioGRID) [PMID 28330616, 33961781]; STRN (IntAct/BioGRID/HPRD) [PMID 17540176, 18782753, 19156129, 23443559, 24255178, 26496610 and 4 more]; STRN3 (IntAct/BioGRID/HPRD) [PMID 17540176, 18782753, 19156129, 22939629, 23443559, 26496610 and 6 more]; STRN4 (IntAct/BioGRID) [PMID 18782753, 19156129, 23443559, 26496610, 28330616, 33961781]; STUB1 (BioGRID) [PMID 19818709]; SUMO2 (BioGRID) [PMID 32786267]; SUPT5H (BioGRID) [PMID 35271311]; SYDE2 (IntAct/BioGRID) [PMID 32203420]; SYK (IntAct/BioGRID) [PMID 32707033]; SYNM (BioGRID) [PMID 22337773]; TAB1 (BioGRID) [PMID 21988832]; TAF1 (BIND) [PMID 12808131]; TBCCD1 (IntAct/BioGRID) [PMID 26496610, 28330616, 28514442, 33961781]; TBL1XR1 (BioGRID) [PMID 24981860]; TCEAL4 (BioGRID) [PMID 23443559]; TDRD9 (BioGRID) [PMID 23443559]; TEX101 (IntAct/BioGRID) [PMID 30097533]; TFAM (BioGRID) [PMID 23443559]; TFPT (BioGRID) [PMID 33961781]; TGFB1 (BioGRID) [PMID 27684187]; TGM2 (BioGRID) [PMID 35831314]; THOC6 (BioGRID) [PMID 26344197]; TIPRL (IntAct/BioGRID) [PMID 28330616, 33961781]; TMCO1 (BioGRID) [PMID 26344197].
PPP2R1A interacts with TNIK (IntAct) [PMID 17353931]; TNPO3 (BioGRID) [PMID 22863883]; TNS2 (BioGRID) [PMID 28675297]; TOMM22 (BioGRID) [PMID 26344197]; TOP1 (IntAct) [PMID 9188637]; TP53 (IntAct/BioGRID) [PMID 12665691, 17245430, 25241761]; TPM3 (BioGRID) [PMID 35831314]; TRADD (IntAct/BioGRID/HPRD) [PMID 17540176]; TRAF3IP3 (IntAct/BioGRID) [PMID 18782753, 33961781]; TRAF6 (IntAct) [PMID 17353931]; TRIM25 (BioGRID) [PMID 29117863]; TRIM67 (BioGRID) [PMID 36215168]; TXNIP (BioGRID) [PMID 29378950]; U2AF2 (BioGRID) [PMID 35831314]; UBC (BioGRID) [PMID 16196087]; UBE2M (BioGRID) [PMID 28581483]; UFL1 (BioGRID) [PMID 32807901]; UGGT1 (BioGRID) [PMID 22863883]; UQCRC2 (BioGRID) [PMID 26344197]; URI1 (BioGRID) [PMID 27780869]; USP15 (BioGRID) [PMID 35831314]; USP7 (BioGRID/HPRD) [PMID 14676191, 33856059]; USP9X (HPRD) [PMID 14676191]; VAMP7 (IntAct/BioGRID) [PMID 27173435]; VCAM1 (IntAct/BioGRID) [PMID 19738201, 22623428].
PPP2R1A interacts with VCP (BioGRID) [PMID 20100830, 23108140, 31536960, 35562734]; VIRMA (BioGRID) [PMID 29507755]; VPS13D (BioGRID) [PMID 26344197]; VPS35 (BioGRID) [PMID 31536960]; VTA1 (BioGRID) [PMID 35831314]; WARS1 (BioGRID) [PMID 35831314]; WDR76 (BioGRID) [PMID 27248496]; WWP2 (BioGRID) [PMID 25071155, 31048545]; YAP1 (BioGRID) [PMID 25796446]; YWHAB (IntAct/BioGRID) [PMID 28330616]; YWHAG (IntAct/BioGRID) [PMID 28330616]; YWHAH (HPRD) [PMID 14676191]; YWHAZ (HPRD) [PMID 14676191]; ZC3H18 (BioGRID) [PMID 29298432]; ZCCHC8 (IntAct/BioGRID) [PMID 19156129, 28330616, 33961781]; ZEB1 (BioGRID) [PMID 34462429]; ZFAND6 (BioGRID) [PMID 23443559]; ZFYVE9 (IntAct/BioGRID/HPRD) [PMID 15231748]; ZNF114 (IntAct/BioGRID) [PMID 26186194, 28514442]; ZNF219 (BioGRID) [PMID 26186194]; ZNF331 (IntAct/BioGRID) [PMID 28514442, 33961781]; ZNF414 (BioGRID) [PMID 33961781]; ZNF517 (IntAct/BioGRID) [PMID 28514442]; ZNF550 (IntAct/BioGRID) [PMID 28514442]; ZNF750 (BioGRID) [PMID 25228645].
PPP2R1A interacts with ZRANB1 (BioGRID) [PMID 35944360]; ZSCAN18 (BioGRID) [PMID 33961781].
PPP2R1A is in a complex with EIF4A1 (CORUM) [PMID 15761952]; GRIN3A (CORUM) [PMID 11588171]; MOB4 (CORUM) [PMID 18782753]; PIN1 (CORUM) [PMID 15664191]; PPME1 (CORUM) [PMID 15761952]; PPP2CA (CORUM) [PMID 10681496, 11588171, 12370081, 12506124, 15761952, 18782753]; PPP2CB (CORUM) [PMID 15664191]; PPP2R1B (CORUM) [PMID 15761952]; PPP2R2A (CORUM) [PMID 11588171, 15664191]; PPP2R3A (CORUM) [PMID 12506124]; PPP2R3B (CORUM) [PMID 25007185]; RAF1 (CORUM) [PMID 15664191]; RFC2 (CORUM) [PMID 15655353]; RFC4 (CORUM) [PMID 15655353]; STRN (CORUM) [PMID 10681496, 18782753]; STRN3 (CORUM) [PMID 10681496].